negative regulation of ERAD pathway
Homo sapiens, Gene Ontology annotations

Any process that stops, prevents or reduces the frequency, rate or extent of ERAD pathway.

Identifier: GO:1904293
Synonyms: down regulation of endoplasmic reticulum-associated degradation; down regulation of ERAD pathway; down-regulation of endoplasmic reticulum-associated degradation; down-regulation of ERAD pathway; downregulation of endoplasmic reticulum-associated degradation; downregulation of ERAD pathway
Parent terms: is a negative regulation of proteasomal protein catabolic process; is a negative regulation of response to endoplasmic reticulum stress; is a regulation of ERAD pathway
Regulates: negatively regulates ERAD pathway
Aspect: biological process
Evidence codes: IBA biological aspect of ancestor; IDA direct assay; IEA electronic annotation; IMP mutant phenotype; ISS sequence or structural similarity

Genes annotated directly (7):
- AQP11 (aquaporin 11): involved in, ISS; IEA
- SGTA (small glutamine rich tetratricopeptide repeat co-chaperone alpha): involved in, IDA PMID:23129660
- SVIP (small VCP interacting protein): involved in, IMP PMID:17872946; IBA
- UBXN1 (UBX domain protein 1): involved in, IMP PMID:21135095
- UBXN2A (UBX domain protein 2A): involved in, IMP PMID:26265139; IBA
- USP14 (ubiquitin specific peptidase 14): involved in, IMP PMID:19135427; IBA
- USP25 (ubiquitin specific peptidase 25): involved in, IMP (has input CD3G; has input APP) PMID:22590560
